# otolith mineralization

Organism: Rattus norvegicus
Source: Gene Ontology annotations
Aspect: biological process
Evidence codes: IBA biological aspect of ancestor; IEA electronic annotation; ISO sequence orthology

The precipitation of specific crystal forms of calcium carbonate with extracellular matrix proteins in the otolith organs of the vertebrate inner ear.

Genes annotated directly (4):
- Oc90 (otoconin 90): involved in, IEA; ISO
- Otol1 (otolin 1): involved in, IEA; ISO
- Otop1 (otopetrin 1): involved in, IBA
- Atp2b2 (ATPase plasma membrane Ca2+ transporting 2): acts upstream of or within, ISO

Further genes annotated to more specific terms (1):
Atg4b

Identifier: GO:0045299
Parent terms: is a biomineral tissue development; is a animal gross anatomical part developmental process; part of otolith development
Child terms with annotated genes: otolith mineralization completed early in development (1)
